# pure red-cell aplasia

Organism: Mus musculus
Source: Alliance of Genome Resources disease annotations
Evidence codes: IEA electronic annotation

A congenital hypoplastic anemia that is characterized by a normocytic normochromic anemia with severe reticulocytopenia and marked reduction or absence of erythroid precursors from the bone marrow.

Associated genes (5):
- H2-Ab1 (histocompatibility 2, class II antigen A, beta 1): implicated via orthology, IEA based on HLA-DQB1 (Hsa)
- H2-Eb1 (histocompatibility 2, class II antigen E beta): implicated via orthology, IEA based on HLA-DRB1 (Hsa)
- H2-Eb2 (histocompatibility 2, class II antigen E beta2): implicated via orthology, IEA based on HLA-DRB1 (Hsa)
- Hamp (hepcidin antimicrobial peptide): marker via orthology, IEA based on Hamp (Rno)
- Hamp2 (hepcidin antimicrobial peptide 2): marker via orthology, IEA based on Hamp (Rno)

Further genes annotated to more specific terms (28):
Epo, Flvcr1, Gh, Heatr3, Klf1, Rpl11, Rpl15, Rpl18, Rpl26, Rpl27, Rpl35, Rpl35a, Rpl5, Rpl8, Rps10, Rps15a, Rps17, Rps19, Rps20, Rps24, Rps26, Rps27, Rps27rt, Rps28, Rps29,
Rps7, Rpsa, Tsr2

Identifier: DOID:1340
Synonyms: erythrocyte aplasia; erythrocyte aplasias; primary red cell aplasia; red cell hypoplasia
Parent terms: is a congenital hypoplastic anemia
Child terms with annotated genes: Diamond-Blackfan anemia (28)
